GO term: regulation of modification of synaptic structure
Species: Mus musculus
Database: Gene Ontology annotations
Description: Any process that modulates the frequency, rate or extent of modification of synaptic structure.
Identifier: GO:1905244
Synonyms: regulation of synapse remodelling
Parent terms: is a regulation of synapse organization
Regulates: regulates modification of synaptic structure
Child terms with annotated genes: regulation of modification of synapse structure, modulating synaptic transmission (2); regulation of modification of postsynaptic structure (33)
Aspect: biological process
Evidence codes: IEA electronic annotation; IGI genetic interaction; IMP mutant phenotype; ISO sequence orthology

Genes annotated directly (3):
- Abl1 (Abl proto-oncogene 1, non-receptor tyrosine kinase): involved in, IGI with ComplexPortal:CPX-1134, Epha4 (occurs in hippocampal neuron; causally upstream of regulation of long-term synaptic potentiation; occurs in dendritic spine) PMID:24658113; ISO; IEA
- Cln3 (CLN3 lysosomal/endosomal transmembrane protein, battenin): involved in, IMP PMID:29780879
- Epha4 (Eph receptor A4): involved in, IGI with ComplexPortal:CPX-1134, Abl1 (occurs in hippocampal neuron; causally upstream of regulation of long-term synaptic potentiation; occurs in dendritic spine) PMID:24658113; ISO; IEA

Further genes annotated to more specific terms (35):
- Agap1 (ArfGAP with GTPase domain, ankyrin repeat and PH domain 1)
- Amot (angiomotin)
- Ank3 (ankyrin 3, epithelial)
- Baiap2 (brain-specific angiogenesis inhibitor 1-associated protein 2)
- Camkv (CaM kinase-like vesicle-associated)
- Cap2 (cyclase associated actin cytoskeleton regulatory protein 2)
- Cd44 (CD44 antigen)
- Cdc42 (cell division cycle 42)
- Chmp2b (charged multivesicular body protein 2B)
- Cttnbp2 (cortactin binding protein 2)
- Cyfip1 (cytoplasmic FMR1 interacting protein 1)
- Dip2a (disco interacting protein 2 homolog A)
- Egln1 (egl-9 family hypoxia-inducible factor 1)
- Gsk3b (glycogen synthase kinase 3 beta)
- Itsn1 (intersectin 1 (SH3 domain protein 1A))
- Kalrn (kalirin, RhoGEF kinase)
- Kif5b (kinesin family member 5B)
- Limk1 (LIM domain kinase 1)
- Marcks (myristoylated alanine rich protein kinase C substrate)
- Mrtfa (myocardin related transcription factor A)
- Mrtfb (myocardin related transcription factor B)
- Myh10 (myosin, heavy polypeptide 10, non-muscle)
- Myo5b (myosin VB)
- Nf1 (neurofibromin 1)
- Pdxp (pyridoxal (pyridoxine, vitamin B6) phosphatase)
- Phactr1 (phosphatase and actin regulator 1)
- Prmt8 (protein arginine N-methyltransferase 8)
- Ptk2 (PTK2 protein tyrosine kinase 2)
- Rapgef2 (Rap guanine nucleotide exchange factor (GEF) 2)
- Rhoa (ras homolog family member A)
- Rhob (ras homolog family member B)
- Strn (striatin, calmodulin binding protein)
- Strn4 (striatin, calmodulin binding protein 4)
- Tiam1 (T cell lymphoma invasion and metastasis 1)
- Zdhhc17 (zinc finger, DHHC domain containing 17)
